microvillar actin bundle assembly
Homo sapiens, Gene Ontology annotations

Assembly of the parallel bundle of actin filaments at the core of a microvillus.

Identifier: GO:0030034
Parent terms: is a parallel actin filament bundle assembly; part of microvillus assembly
Aspect: biological process
Evidence codes: IBA biological aspect of ancestor; IMP mutant phenotype

Genes annotated directly (1):
- ESPN (espin): involved in, IMP PMID:29572253; IBA
